Phenotype: Cerebellar hypoplasia
Organism: Homo sapiens
Source: Human Phenotype Ontology gene annotations
Cerebellar hypoplasia is a descriptive term implying a cerebellum with a reduced volume, but a normal shape and is stable over time.
Identifier: HP:0001321
Synonyms: Congenital cerebellar hypoplasia; Hypoplasia of cerebellum; Hypoplastic cerebellum; Small cerebellum; Underdeveloped cerebellum
Parent terms: is a Aplasia/Hypoplasia of the cerebellum
Child terms with annotated genes: Cerebellar vermis hypoplasia (313); Olivopontocerebellar hypoplasia (12); Cerebellar hemisphere hypoplasia (9)

Genes with this phenotype in their diseases (287):
- ABAT: GABA aminotransaminase deficiency (OMIM:613163, 1/2)
- ABCB7: X-linked sideroblastic anemia with ataxia (OMIM:301310, 7/7)
- ACD: Hoyeraal-Hreidarsson syndrome (ORPHA:3322, very frequent); dyskeratosis congenita, autosomal dominant 6 (OMIM:616553)
- ADGRG1: bilateral frontoparietal polymicrogyria (OMIM:606854)
- AFG3L2: Early-onset spastic ataxia-myoclonic epilepsy-neuropathy syndrome (ORPHA:313772, frequent)
- AHCY: S-adenosylhomocysteine hydrolase deficiency (ORPHA:88618, frequent)
- ALG12: ALG12-CDG (ORPHA:79324, occasional)
- ALG6: ALG6-CDG (ORPHA:79320, very rare)
- AMPD2 (adenosine monophosphate deaminase 2): pontocerebellar hypoplasia type 9 (OMIM:615809, 8/8)
- APC2: cortical dysplasia, complex, with other brain malformations 10 (OMIM:618677, 2/12)
- ARID1A: intellectual disability, autosomal dominant 14 (OMIM:614607, 1/2)
- ARSI: Autosomal recessive spastic paraplegia type 66 (ORPHA:401815, frequent)
- ASNS: congenital microcephaly - severe encephalopathy - progressive cerebral atrophy syndrome (OMIM:615574, 1/1)
- ASPM: microcephaly 5, primary, autosomal recessive (OMIM:608716, occasional)
- ATAD3A: pontocerebellar hypoplasia, hypotonia, and respiratory insufficiency syndrome, neonatal lethal (OMIM:618810, 17/24)
- ATCAY: Cerebellar ataxia, Cayman type (ORPHA:94122, frequent); Cayman type cerebellar ataxia (OMIM:601238)
- ATG5: spinocerebellar ataxia, autosomal recessive 25 (OMIM:617584, 1/1)
- ATG7: spinocerebellar ataxia, autosomal recessive 31 (OMIM:619422, 7/12)
- ATP2B3 (ATPase plasma membrane Ca2+ transporting 3): X-linked non progressive cerebellar ataxia (ORPHA:314978, frequent)
- ATP5F1A (ATP synthase F1 subunit alpha): mitochondrial complex V (ATP synthase) deficiency, nuclear type 4B (OMIM:615228, 2/2)
- ATP6V0A1: neurodevelopmental disorder with epilepsy and brain atrophy (OMIM:619971, 1/2)
- ATP6V0A2: Autosomal recessive cutis laxa type 2, classic type (ORPHA:357074, frequent)
- ATP6V1A: Autosomal recessive cutis laxa type 2, classic type (ORPHA:357074, frequent)
- ATP6V1E1: Autosomal recessive cutis laxa type 2, classic type (ORPHA:357074, frequent)
- B3GALNT2: muscular dystrophy-dystroglycanopathy (congenital with brain and eye anomalies), type a, 11 (OMIM:615181, 1/7); Walker-Warburg syndrome (ORPHA:899, very frequent)
- B4GALT1: B4GALT1-CDG (ORPHA:79332, occasional)
- B4GAT1: muscular dystrophy-dystroglycanopathy (congenital with brain and eye anomalies), type A13 (OMIM:615287, 4/4); Walker-Warburg syndrome (ORPHA:899, very frequent)
- B9D2: Meckel syndrome, type 10 (OMIM:614175, 1/1)
- BCL11A: 2p15p16.1 microdeletion syndrome (ORPHA:261349, occasional)
- BICD2: spinal muscular atrophy, lower extremity-predominant, 2b, prenatal onset, autosomal dominant (OMIM:618291, 1/2)
- BLTP1: Alkuraya-Kucinskas syndrome (OMIM:617822)
- BMP4: microphthalmia with brain and digit anomalies (OMIM:607932)
- BRF1 (BRF1 general transcription factor IIIB subunit): cerebellar-facial-dental syndrome (OMIM:616202, 6/6); Cerebellar-facial-dental syndrome (ORPHA:444072, very frequent)
- BUB1B: mosaic variegated aneuploidy syndrome 1 (OMIM:257300)
- C2CD3: orofaciodigital syndrome type 14 (OMIM:615948)
- CACNA1G: spinocerebellar ataxia 42, early-onset, severe, with neurodevelopmental deficits (OMIM:618087, 3/4)
- CAMSAP1: cortical dysplasia, complex, with other brain malformations 12 (OMIM:620316, 7/7)
- CAMTA1 (calmodulin binding transcription activator 1): Non-progressive cerebellar ataxia with intellectual disability (ORPHA:314647, frequent); cerebellar dysfunction with variable cognitive and behavioral abnormalities (OMIM:614756, occasional)
- CARS2: combined oxidative phosphorylation defect type 27 (OMIM:616672)
- CASK: X-linked intellectual disability, Najm type (ORPHA:163937, very frequent); syndromic X-linked intellectual disability Najm type (OMIM:300749, 5/5)
- CCDC22: Ritscher-Schinzel syndrome 2 (OMIM:300963, 1/5)
- CCDC47: trichohepatoneurodevelopmental syndrome (OMIM:618268, 1/4)
- CDC40: pontocerebellar hypoplasia, type 15 (OMIM:619302, 9/9)
- CDC42 (cell division cycle 42): Takenouchi-Kosaki syndrome (OMIM:616737)
- CDK5: lissencephaly 7 with cerebellar hypoplasia (OMIM:616342, 10/10)
- CENPE: microcephaly 13, primary, autosomal recessive (OMIM:616051, 1/2)
- CENPF: Stromme syndrome (OMIM:243605)
- CEP104: Joubert syndrome 25 (OMIM:616781)
- CEP120: short-rib thoracic dysplasia 13 with or without polydactyly (OMIM:616300, 1/2)
- CEP55: multinucleated neurons-anhydramnios-renal dysplasia-cerebellar hypoplasia-hydranencephaly syndrome (OMIM:236500, 8/8)
- CHD6: Hallermann-Streiff syndrome (ORPHA:2108, occasional)
- CHMP1A: pontocerebellar hypoplasia type 8 (OMIM:614961, 5/6)
- CLCN3: neurodevelopmental disorder with hypotonia and brain abnormalities (OMIM:619512, 1/9)
- CNTNAP2: cortical dysplasia-focal epilepsy syndrome (OMIM:610042, 1/2)
- COASY: pontocerebellar hypoplasia, type 12 (OMIM:618266, 4/4)
- COL3A1: polymicrogyria with or without vascular-type Ehlers-Danlos syndrome (OMIM:618343)
- COL4A1 (collagen type IV alpha 1 chain): Walker-Warburg syndrome (ORPHA:899, very frequent)
- COQ4: neonatal encephalomyopathy-cardiomyopathy-respiratory distress syndrome (OMIM:616276, 11/18)
- CRNKL1: progressive microcephaly with simplified gyral pattern and cerebellar hypoplasia (OMIM:621436, 4/4)
- CRPPA: muscular dystrophy-dystroglycanopathy (congenital with brain and eye anomalies), type A, 7 (OMIM:614643, 5/6); Walker-Warburg syndrome (ORPHA:899, very frequent)
- CSF1R: brain abnormalities, neurodegeneration, and dysosteosclerosis (OMIM:618476)
- CSPP1: Joubert syndrome with Jeune asphyxiating thoracic dystrophy (ORPHA:397715, frequent)
- CTNNA2: cortical dysplasia, complex, with other brain malformations 9 (OMIM:618174, 7/7)
- CWF19L1: autosomal recessive spinocerebellar ataxia 17 (OMIM:616127, 3/3)
- DAG1: Walker-Warburg syndrome (ORPHA:899, very frequent)
- DHFR: constitutional megaloblastic anemia with severe neurologic disease (OMIM:613839)
- DHX37: neurodevelopmental disorder with brain anomalies and with or without vertebral or cardiac anomalies (OMIM:618731, 1/5)
- DKC1: dyskeratosis congenita, X-linked (OMIM:305000, occasional); Hoyeraal-Hreidarsson syndrome (ORPHA:3322, very frequent)
- DMXL2: polyendocrine-polyneuropathy syndrome (OMIM:616113, 1/3); Polyendocrine-polyneuropathy syndrome (ORPHA:453533, occasional)
- DOCK6: Adams-Oliver syndrome 2 (OMIM:614219, occasional)
- DPAGT1: DPAGT1-CDG (ORPHA:86309, occasional)
- DPM2: congenital muscular dystrophy with intellectual disability and severe epilepsy (OMIM:615042); Congenital muscular dystrophy with intellectual disability and severe epilepsy (ORPHA:329178, frequent)
- DPYSL5: Ritscher-Schinzel syndrome 4 (OMIM:619435, 6/7)
- DYNC2H1 (dynein cytoplasmic 2 heavy chain 1): Short rib-polydactyly syndrome, Verma-Naumoff type (ORPHA:93271, occasional)
- DYNC2I1: Short rib-polydactyly syndrome, Verma-Naumoff type (ORPHA:93271, occasional)
- DYNC2I2 (dynein 2 intermediate chain 2): Short rib-polydactyly syndrome, Verma-Naumoff type (ORPHA:93271, occasional)
- EBF3: Distal deletion 10q syndrome (ORPHA:96148, occasional)
- EEFSEC: neurodevelopmental disorder with progressive spasticity and brain abnormalities (OMIM:621102, 1/1)
- EHMT1: Kleefstra syndrome due to a point mutation (ORPHA:261652, occasional)
- ELN: Williams-Beuren syndrome (OMIM:194050, 15%)
- EOMES: Microcephaly-polymicrogyria-corpus callosum agenesis syndrome (ORPHA:171703, frequent)
- EPG5: Vici syndrome (ORPHA:1493, frequent)
- ERCC1: cerebrooculofacioskeletal syndrome 4 (OMIM:610758, 1/1)
- ERCC5: cerebrooculofacioskeletal syndrome 3 (OMIM:616570, 1/5)
- ERCC6 (ERCC excision repair 6, chromatin remodeling factor): cerebrooculofacioskeletal syndrome 1 (OMIM:214150)
- ERMARD: 6q terminal deletion syndrome (ORPHA:75857, very frequent)
- EXOC2: neurodevelopmental disorder with dysmorphic facies and cerebellar hypoplasia (OMIM:619306, 1/3)
- EXOC7: neurodevelopmental disorder with seizures and brain atrophy (OMIM:619072, 4/8)
- EXOSC1: pontocerebellar hypoplasia, type 1F (OMIM:619304, 1/1)
- EXOSC2: retinitis pigmentosa-hearing loss-premature aging-short stature-facial dysmorphism syndrome (OMIM:617763, 1/3)
- EZH2: Weaver syndrome (OMIM:277590, 1/2)
- FAAP100: Fanconi anemia complementation group X (OMIM:621258, 1/3)
- FANCB: Fanconi anemia complementation group B (OMIM:300514, 1/6)
- FANCL: Fanconi anemia complementation group L (OMIM:614083, 1/3)
- FBXL4: mitochondrial DNA depletion syndrome 13 (OMIM:615471, 1/1)
- FEM1B: neurodevelopmental disorder with behavioral, ear, and skeletal abnormalities (OMIM:621263, 1/3)
- FGFR1: encephalocraniocutaneous lipomatosis (OMIM:613001)
- FGFR2: Apert syndrome (OMIM:101200, 3/36); Crouzon syndrome (ORPHA:207, frequent)
- FGFR3: thanatophoric dysplasia type 2 (OMIM:187601, 1/5)
- FIG4: Yunis-Varon syndrome (ORPHA:3472, occasional); Yunis-Varon syndrome (OMIM:216340, occasional)
- FKRP: muscular dystrophy-dystroglycanopathy (congenital with brain and eye anomalies), type A1 (OMIM:236670, 1/1); Walker-Warburg syndrome (ORPHA:899, very frequent); Congenital muscular dystrophy with intellectual disability (ORPHA:370968, occasional); 2 more
- FKTN (fukutin): muscular dystrophy-dystroglycanopathy (congenital with brain and eye anomalies), type A1 (OMIM:236670, 1/1); Walker-Warburg syndrome (ORPHA:899, very frequent); muscular dystrophy-dystroglycanopathy (congenital with brain and eye anomalies), type A, 4 (OMIM:253800)
- FLNA: Otopalatodigital syndrome type 2 (ORPHA:90652, frequent); heterotopia, periventricular, X-linked dominant (OMIM:300049, 1/1)
- FLVCR2: proliferative vasculopathy and hydranencephaly-hydrocephaly syndrome (OMIM:225790)
- FRMD4A: severe intellectual disability-corpus callosum agenesis-facial dysmorphism-cerebellar ataxia syndrome (OMIM:616819)
- FTH1: neurodegeneration with brain iron accumulation 9 (OMIM:620669, 4/5)
- GFM2: Combined oxidative phosphorylation defect type 39 (ORPHA:565624, frequent)
- GLI3: Pallister-Hall syndrome (ORPHA:672, occasional); Greig cephalopolysyndactyly syndrome (OMIM:175700, 1/1)
- GMPPB: muscular dystrophy-dystroglycanopathy (congenital with brain and eye anomalies), type A14 (OMIM:615350, 3/7); muscular dystrophy-dystroglycanopathy type B14 (OMIM:615351, 2/4); Congenital muscular dystrophy with intellectual disability (ORPHA:370968, occasional); 1 more
- GPAA1: Neurodevelopmental delay-seizures-ophthalmic anomalies-osteopenia-cerebellar atrophy syndrome (ORPHA:529665, frequent); glycosylphosphatidylinositol biosynthesis defect 15 (OMIM:617810, 1/10)
- GPHN: sulfite oxidase deficiency due to molybdenum cofactor deficiency type C (OMIM:615501, 1/1)
- GPSM2 (G protein signaling modulator 2): Chudley-McCullough syndrome (OMIM:604213)
- GPX4: Spondylometaphyseal dysplasia, Sedaghatian type (ORPHA:93317, frequent)
- GTF3C3: neurodevelopmental disorder with dysmorphic facies, brain anomalies, and seizures (OMIM:621201, 2/2)
- GTPBP2: Jaberi-Elahi syndrome (OMIM:617988, 4/5)
- HDAC6 (histone deacetylase 6): X-linked dominant chondrodysplasia, Chassaing-Lacombe type (ORPHA:163966, occasional)
- HERC1: Megalencephaly-severe kyphoscoliosis-overgrowth syndrome (ORPHA:457359, occasional)
- HNRNPH2: intellectual developmental disorder, X-linked, syndromic, Bain type (OMIM:300986, 1/5)
- IER3IP1: microcephaly, epilepsy, and diabetes syndrome 1 (OMIM:614231, occasional)
- IFT80: Short rib-polydactyly syndrome, Verma-Naumoff type (ORPHA:93271, occasional)
- INPP4A: neurodevelopmental disorder with growth impairment, quadriparesis, and poor or absent speech (OMIM:621354, 1/6)
- INTS11: neurodevelopmental disorder with motor and language delay, ocular defects, and brain abnormalities (OMIM:620428, 3/3)
- INTS8: neurodevelopmental disorder with cerebellar hypoplasia and spasticity (OMIM:618572, 3/3)
- ITPR1: spinocerebellar ataxia type 29 (OMIM:117360, 3/6); aniridia-cerebellar ataxia-intellectual disability syndrome (OMIM:206700, 17/17)
- JAM3: porencephaly-microcephaly-bilateral congenital cataract syndrome (OMIM:613730, 1/6)
- KARS1: Early-onset progressive leukoencephalopathy-central nervous system calcification-deafness-visual impairment syndrome (ORPHA:3240, frequent)
- KIAA0586: Joubert syndrome with Jeune asphyxiating thoracic dystrophy (ORPHA:397715, frequent)
- KIDINS220: ventriculomegaly and arthrogryposis (OMIM:619501, 2/3)
- KIF14: lethal fetal cerebrorenogenitourinary agenesis/hypoplasia syndrome (OMIM:616258, 2/2); microcephaly 20, primary, autosomal recessive (OMIM:617914, 2/8)
- KMT2C: Kleefstra syndrome due to a point mutation (ORPHA:261652, occasional)
- KPNA3: spastic paraplegia 88, autosomal dominant (OMIM:620106, 1/7)
- L1CAM: X-linked complicated corpus callosum dysgenesis (OMIM:304100); X-linked complicated corpus callosum dysgenesis (ORPHA:1497, frequent)
- LAMB1: Cobblestone lissencephaly without muscular or ocular involvement (ORPHA:352682, frequent)
- LARGE1: muscular dystrophy-dystroglycanopathy (congenital with brain and eye anomalies), type A1 (OMIM:236670, 1/1); Walker-Warburg syndrome (ORPHA:899, very frequent); Congenital muscular dystrophy with intellectual disability (ORPHA:370968, occasional); 2 more
- LONP1: CODAS syndrome (OMIM:600373, 2/3)
- LSM7: leukodystrophy and cerebellar atrophy (OMIM:621191, 1/1)
- MAB21L1: cerebellar, ocular, craniofacial, and genital syndrome (OMIM:618479); Cerebello-oculo-facio-genital syndrome (ORPHA:495875, occasional)
- MAN1B1 (mannosidase alpha class 1B member 1): MAN1B1-CDG (ORPHA:397941, occasional); Rafiq syndrome (OMIM:614202, 1/7)
- MAP2K2: cardiofaciocutaneous syndrome 4 (OMIM:615280, 1/1)
- MARS2: Autosomal recessive spastic ataxia with leukoencephalopathy (ORPHA:314603, very frequent)
- MAST1: mega-corpus-callosum syndrome with cerebellar hypoplasia and cortical malformations (OMIM:618273, 5/6)
- MBTPS2: Ichthyosis follicularis-alopecia-photophobia syndrome (ORPHA:2273, occasional)
- MED11: neurodegeneration with developmental delay, early respiratory failure, myoclonic seizures, and brain abnormalities (OMIM:620327, 1/7)
- MFSD2A: microcephaly 15, primary, autosomal recessive (OMIM:616486, 3/3)
- MGAT2: MGAT2-CDG (ORPHA:79329)
- MICOS13: combined oxidative phosphorylation deficiency 37 (OMIM:618329, 1/1)
- MINPP1: pontocerebellar hypoplasia, type 16 (OMIM:619527, 8/8)
- MKS1: Meckel syndrome, type 1 (OMIM:249000)
- MLXIPL: Williams-Beuren syndrome (OMIM:194050, 15%)
- MSTO1: Mitochondrial myopathy-cerebellar ataxia-pigmentary retinopathy syndrome (ORPHA:502423, frequent)
- MUSK: fetal akinesia deformation sequence 1 (OMIM:208150)
- MYO5A: Neuroectodermal melanolysosomal disease (ORPHA:33445, occasional)
- NDE1: NDE1-related microhydranencephaly (OMIM:605013, 2/2); lissencephaly 4 (OMIM:614019, 4/6)
- NDUFA6: mitochondrial complex I deficiency, nuclear type 33 (OMIM:618253, 1/4)
- NFIX: Marshall-Smith syndrome (OMIM:602535, 1/10); Marshall-Smith syndrome (ORPHA:561, occasional)
- NODAL: heterotaxy, visceral, 5, autosomal (OMIM:270100, 1/35)
- NONO: intellectual developmental disorder, X-linked, syndromic 34 (OMIM:300967, 1/3); Macrocephaly-intellectual disability-left ventricular non compaction syndrome (ORPHA:466791, occasional)
- NOP10: Cataracts, Hearing Impairment, Nephrotic Syndrome, and Enterocolitis 2 (OMIM:620425, 1/2)
- OCLN: pseudo-TORCH syndrome 1 (OMIM:251290)
- OPHN1: intellectual developmental disorder, X-linked, syndromic, Billuart type (OMIM:300486, 1/5); X-linked intellectual disability-cerebellar hypoplasia syndrome (ORPHA:137831, very frequent)
- OTUD5: multiple congenital anomalies-neurodevelopmental syndrome, X-linked (OMIM:301056, 1/10)
- OXR1: isolated cerebellar hypoplasia/agenesis (OMIM:213000, 5/5)
- PACS1: Schuurs-Hoeijmakers syndrome (OMIM:615009, occasional); Schuurs-Hoeijmakers syndrome (ORPHA:329224, occasional)
- PAFAH1B1: lissencephaly due to LIS1 mutation (OMIM:607432)
- PARN: dyskeratosis congenita, autosomal recessive 6 (OMIM:616353, 4/4); Hoyeraal-Hreidarsson syndrome (ORPHA:3322, very frequent)
- PCLO: pontocerebellar hypoplasia type 3 (OMIM:608027)
- PDHB: Pyruvate dehydrogenase E1-beta deficiency (ORPHA:255138, occasional)
- PEX2: peroxisome biogenesis disorder 5A (Zellweger) (OMIM:614866, 1/4)
- PHGDH: Neu-Laxova syndrome 1 (OMIM:256520)
- PI4KA: polymicrogyria, perisylvian, with cerebellar hypoplasia and arthrogryposis (OMIM:616531); Gastrointestinal Defects and Immunodeficiency Syndrome 2 (OMIM:619708)
- PIEZO2: Marden-Walker syndrome (OMIM:248700); Marden-Walker syndrome (ORPHA:2461, occasional)
- PIGA: multiple congenital anomalies-hypotonia-seizures syndrome 2 (OMIM:300868, 2/2)
- PIGG: Early-onset epilepsy-intellectual disability-brain anomalies syndrome (ORPHA:488635, frequent); intellectual disability, autosomal recessive 53 (OMIM:616917, 2/5)
- PIGT: multiple congenital anomalies-hypotonia-seizures syndrome 3 (OMIM:615398)
- PIGU: glycosylphosphatidylinositol biosynthesis defect 21 (OMIM:618590, 1/5)
- PLG: hypoplasminogenemia (OMIM:217090, 1/2)
- PLK4: microcephaly and chorioretinopathy 2 (OMIM:616171, 2/7)
- PLP1: Pelizaeus-Merzbacher disease, connatal form (ORPHA:280210, occasional)
- PMM2: PMM2-congenital disorder of glycosylation (OMIM:212065, 18/20); PMM2-CDG (ORPHA:79318, frequent)
- PMPCA: autosomal recessive spinocerebellar ataxia 2 (OMIM:213200)
- POGZ: intellectual disability-microcephaly-strabismus-behavioral abnormalities syndrome (OMIM:616364, 9/9)
- POLR3A: Tremor-ataxia-central hypomyelination syndrome (ORPHA:447896, frequent); Wiedemann-Rautenstrauch syndrome (ORPHA:3455, occasional)
- POMGNT1: muscular dystrophy-dystroglycanopathy (congenital with brain and eye anomalies), type A3 (OMIM:253280); Walker-Warburg syndrome (ORPHA:899, very frequent); Congenital muscular dystrophy with cerebellar involvement (ORPHA:370959, frequent); 1 more
- POMGNT2: muscular dystrophy-dystroglycanopathy (congenital with brain and eye anomalies), type a, 8 (OMIM:614830, 6/6); Walker-Warburg syndrome (ORPHA:899, very frequent)
- POMK: muscular dystrophy-dystroglycanopathy (congenital with brain and eye anomalies), type a, 12 (OMIM:615249, occasional); Walker-Warburg syndrome (ORPHA:899, very frequent); Congenital muscular dystrophy with cerebellar involvement (ORPHA:370959, frequent)
- POMT1: muscular dystrophy-dystroglycanopathy (congenital with brain and eye anomalies), type A1 (OMIM:236670, 1/1); Walker-Warburg syndrome (ORPHA:899, very frequent); Congenital muscular dystrophy with intellectual disability (ORPHA:370968, occasional); 2 more
- POMT2 (protein O-mannosyltransferase 2): muscular dystrophy-dystroglycanopathy (congenital with brain and eye anomalies), type A1 (OMIM:236670, 1/1); Walker-Warburg syndrome (ORPHA:899, very frequent); Congenital muscular dystrophy with intellectual disability (ORPHA:370968, occasional); 3 more
- POU4F1 (POU class 4 homeobox 1): Non-progressive cerebellar ataxia with intellectual disability (ORPHA:314647, frequent)
- PPIL1: pontocerebellar hypoplasia, type 14 (OMIM:619301, 9/9)
- PPP1R15B (protein phosphatase 1 regulatory subunit 15B): Primary microcephaly-mild intellectual disability-young-onset diabetes syndrome (ORPHA:391408, occasional)
- PRDM13: cerebellar dysfunction, impaired intellectual development, and hypogonadotropic hypogonadism (OMIM:619761, 2/3)
- PSAT1: Neu-Laxova syndrome 2 (OMIM:616038, 3/6)
- PTBP1: STAD syndrome (OMIM:621495, 1/1)
- PTF1A: Permanent neonatal diabetes mellitus-pancreatic and cerebellar agenesis syndrome (ORPHA:65288, very frequent); permanent neonatal diabetes mellitus-pancreatic and cerebellar agenesis syndrome (OMIM:609069)
- RAB34: orofaciodigital syndrome 20 (OMIM:620718, 1/1)
- RAB3GAP1: Warburg micro syndrome 1 (OMIM:600118, 7/7)
- RAC1: intellectual developmental disorder, autosomal dominant 48 (OMIM:617751); Microcephaly-corpus callosum and cerebellar vermis hypoplasia-facial dysmorphism-intellectual disability syndrome (ORPHA:500159, occasional)
- RARS2: pontocerebellar hypoplasia type 6 (OMIM:611523, 1/3)
- RBBP8: Seckel syndrome 2 (OMIM:606744)
- RBM10: TARP syndrome (OMIM:311900); TARP syndrome (ORPHA:2886, occasional)
- RBM8A: thrombocytopenia-absent radius syndrome (OMIM:274000, occasional)
- RBMX: Severe X-linked intellectual disability, Gustavson type (ORPHA:3078, occasional)
- REL: 2p15p16.1 microdeletion syndrome (ORPHA:261349, occasional)
- RELN (reelin): Norman-Roberts syndrome (OMIM:257320)
- RHOBTB2: developmental and epileptic encephalopathy, 64 (OMIM:618004, 1/10)
- RNF113A: trichothiodystrophy 5, nonphotosensitive (OMIM:300953, 2/2)
- RNU12: autosomal recessive spinocerebellar ataxia 33 (OMIM:620208, 5/5)
- ROBO3: gaze palsy, familial horizontal, with progressive scoliosis 1 (OMIM:607313)
- ROGDI: amelocerebrohypohidrotic syndrome (OMIM:226750)
- RORA: intellectual developmental disorder with or without epilepsy or cerebellar ataxia (OMIM:618060, 2/9)
- RPL10: X-linked intellectual disability-cerebellar hypoplasia-spondylo-epiphyseal dysplasia syndrome (ORPHA:459070, frequent); intellectual developmental disorder, X-linked, syndromic 35 (OMIM:300998, 2/2)
- RTEL1: Hoyeraal-Hreidarsson syndrome (ORPHA:3322, very frequent); dyskeratosis congenita, autosomal recessive 5 (OMIM:615190, very frequent)
- RTTN: Microcephalic cortical malformations-short stature due to RTTN deficiency (ORPHA:468631, occasional)
- RXYLT1: Walker-Warburg syndrome (ORPHA:899, very frequent)
- SEPSECS: Pontocerebellar hypoplasia type 2 (ORPHA:2524, very frequent)
- SETD2: Rabin-Pappas syndrome (OMIM:620155, 12/12)
- SHQ1: neurodevelopmental disorder with dystonia and seizures (OMIM:619922, 1/1)
- SIL1: Marinesco-Sjögren syndrome (ORPHA:559, very frequent)
- SIX3: holoprosencephaly 2 (OMIM:157170)
- SKOR2 (SKI family transcriptional corepressor 2): Valence-Farazi cerebellar ataxia syndrome (OMIM:621386, 9/9)
- SLC1A3: episodic ataxia type 6 (OMIM:612656)
- SLC25A1: D,L-2-hydroxyglutaric aciduria (OMIM:615182)
- SLC25A19: Amish lethal microcephaly (OMIM:607196)
- SLC25A24: Fontaine progeroid syndrome (OMIM:612289, 1/3)
- SLC25A46: pontocerebellar hypoplasia, type 1E (OMIM:619303, 4/4)
- SLC35A2 (solute carrier family 35 member A2): SLC35A2-congenital disorder of glycosylation (OMIM:300896, 1/3)
- SMARCB1: intellectual disability, autosomal dominant 15 (OMIM:614608, 2/3)
- SMARCE1: Coffin-Siris syndrome 5 (OMIM:616938)
- SMPD4: neurodevelopmental disorder with microcephaly, arthrogryposis, and structural brain anomalies (OMIM:618622, 10/21)
- SNAPIN: neurodevelopmental disorder with structural brain abnormalities and craniofacial abnormalities (OMIM:621393, 5/6)
- SNX14: autosomal recessive spinocerebellar ataxia 20 (OMIM:616354)
- SON: ZTTK syndrome (OMIM:617140)
- SPTBN2: spinocerebellar ataxia type 5 (OMIM:600224, 1/1)
- STAG2: Xq25 microduplication syndrome (ORPHA:521258, frequent)
- STAT2: pseudo-TORCH syndrome 3 (OMIM:618886, 1/2)
- STUB1 (STIP1 homology and U-box containing protein 1): autosomal recessive spinocerebellar ataxia 16 (OMIM:615768); Autosomal recessive cerebellar ataxia due to STUB1 deficiency (ORPHA:412057, occasional)
- SUOX: isolated sulfite oxidase deficiency (OMIM:272300, 1/1)
- TAF1: intellectual developmental disorder, X-linked, syndromic 33 (OMIM:300966, 1/11)
- TAPT1: complex lethal osteochondrodysplasia (OMIM:616897)
- TBC1D23: pontocerebellar hypoplasia, type 11 (OMIM:617695, 4/4)
- TBCK: hypotonia, infantile, with psychomotor retardation and characteristic facies 3 (OMIM:616900)
- TCTN2: Joubert syndrome 24 (OMIM:616654, 1/1)
- TERC: Hoyeraal-Hreidarsson syndrome (ORPHA:3322, very frequent); dyskeratosis congenita, autosomal dominant 1 (OMIM:127550)
- TERT: dyskeratosis congenita, autosomal dominant 2 (OMIM:613989); Hoyeraal-Hreidarsson syndrome (ORPHA:3322, very frequent); dyskeratosis congenita, autosomal dominant 1 (OMIM:127550)
- TINF2: dyskeratosis congenita, autosomal dominant 3 (OMIM:613990, 1/12); Hoyeraal-Hreidarsson syndrome (ORPHA:3322, very frequent); Revesz syndrome (OMIM:268130, 2/2); 2 more
- TKFC: triokinase and FMN cyclase deficiency syndrome (OMIM:618805)
- TMEM107: Meckel syndrome 13 (OMIM:617562)
- TMTC3: Cobblestone lissencephaly without muscular or ocular involvement (ORPHA:352682, frequent); lissencephaly 8 (OMIM:617255, 3/9)
- TNPO2: intellectual developmental disorder with hypotonia, impaired speech, and dysmorphic facies (OMIM:619556, 3/13)
- TOE1: pontocerebellar hypoplasia type 7 (OMIM:614969)
- TP53RK: Galloway-Mowat syndrome 4 (OMIM:617730, 1/4)
- TRA2B: Ramond-Elliott neurodevelopmental syndrome (OMIM:621421, 1/11)
- TRAPPC12: early-onset progressive encephalopathy-hearing loss-pons hypoplasia-brain atrophy syndrome (OMIM:617669, 2/3)
- TRAPPC9 (trafficking protein particle complex subunit 9): Intellectual disability-obesity-brain malformations-facial dysmorphism syndrome (ORPHA:352530, very frequent)
- TRMT10A: Primary microcephaly-mild intellectual disability-young-onset diabetes syndrome (ORPHA:391408, occasional)
- TSEN15: pontocerebellar hypoplasia, type 2F (OMIM:617026, 2/2); Pontocerebellar hypoplasia type 2 (ORPHA:2524, very frequent)
- TSEN2: pontocerebellar hypoplasia type 2B (OMIM:612389, 1/1); Pontocerebellar hypoplasia type 2 (ORPHA:2524, very frequent)
- TSEN34: Pontocerebellar hypoplasia type 2 (ORPHA:2524, very frequent)
- TSEN54: pontocerebellar hypoplasia type 2A (OMIM:277470); pontocerebellar hypoplasia type 4 (OMIM:225753, 11/11); Pontocerebellar hypoplasia type 2 (ORPHA:2524, very frequent)
- TUBB2B: complex cortical dysplasia with other brain malformations 7 (OMIM:610031)
- TUBB3: Cortical dysgenesis with pontocerebellar hypoplasia due to TUBB3 mutation (ORPHA:300570, frequent)
- TUBGCP6: microcephaly and chorioretinopathy 1 (OMIM:251270)
- TWIST1: Sweeney-Cox syndrome (OMIM:617746, 1/2)
- UBE3C: neurodevelopmental disorder with absent speech and movement and behavioral abnormalities (OMIM:620270, 1/3)
- UFSP2 (UFM1 specific peptidase 2): developmental and epileptic encephalopathy 106 (OMIM:620028, 1/1)
- USP18: pseudo-TORCH syndrome 2 (OMIM:617397, 1/5)
- USP9X: X-linked female restricted facial dysmorphism-short stature-choanal atresia-intellectual disability (ORPHA:480880, occasional); intellectual developmental disorder, X-linked 99, syndromic, female-restricted (OMIM:300968, 6/11)
- VAC14: Yunis-Varon syndrome (ORPHA:3472, occasional)
- VARS2: combined oxidative phosphorylation defect type 20 (OMIM:615917, 1/1)
- VLDLR: cerebellar ataxia, impaired intellectual development, and dysequilibrium syndrome 1 (OMIM:224050, 4/4)
- VPS13B: Cohen syndrome (OMIM:216550)
- VPS4A: cerebellar hypoplasia-intellectual disability-congenital microcephaly-dystonia-anemia-growth retardation syndrome (OMIM:619273, 2/6)
- VRK1: pontocerebellar hypoplasia type 1A (OMIM:607596, 2/2)
- WAC (WW domain containing adaptor with coiled-coil): Facial dysmorphism-developmental delay-behavioral abnormalities syndrome due to 10p11.21p12.31 microdeletion (ORPHA:284169, occasional)
- WDR26: Intellectual disability-seizures-abnormal gait-facial dysmorphism syndrome (ORPHA:513456, occasional)
- WDR35: Short rib-polydactyly syndrome, Verma-Naumoff type (ORPHA:93271, occasional)
- WDR81: cerebellar ataxia, impaired intellectual development, and dysequilibrium syndrome 2 (OMIM:610185); hydrocephalus, congenital, 3, with brain anomalies (OMIM:617967, 1/5)
- WNT1: osteogenesis imperfecta type 15 (OMIM:615220)
- WSB2: Luo-Agrawal neurodevelopmental syndrome (OMIM:621552, 2/4)
- XPO1: 2p15p16.1 microdeletion syndrome (ORPHA:261349, occasional)
- YME1L1: optic atrophy 11 (OMIM:617302, 2/4)
- ZBTB11: intellectual developmental disorder, autosomal recessive 69 (OMIM:618383, 1/3)
- ZEB2: Mowat-Wilson syndrome due to a ZEB2 point mutation (ORPHA:261552, very rare); Mowat-Wilson syndrome due to monosomy 2q22 (ORPHA:261537, very rare)
- ZIC1: Isolated Dandy-Walker malformation (ORPHA:217, frequent)
- ZIC3: heterotaxy, visceral, 1, X-linked (OMIM:306955, 1/11)
- ZIC4: Isolated Dandy-Walker malformation (ORPHA:217, frequent)
- ZNF292: intellectual developmental disorder, autosomal dominant 64 (OMIM:619188, 1/12)

Genes in whose patients this phenotype was looked for and not seen (4):
- CIT (citron rho-interacting serine/threonine kinase): microcephaly 17, primary, autosomal recessive (OMIM:617090, 0/5)
- MGAT2 : MGAT2-congenital disorder of glycosylation (OMIM:212066, 0/3)
- UFC1 (ubiquitin-fold modifier conjugating enzyme 1): neurodevelopmental disorder with spasticity and poor growth (OMIM:618076, 0/6)
- VRK1 : neuronopathy, distal hereditary motor, autosomal recessive 10 (OMIM:620542, 0/8)

Further genes annotated to more specific terms (203):
RAB18 TRRAP MAN2C1 PGAP1 HNRNPR ATP9A TMEM138 NEK1 RAB11B NAV3 FOSL2 RNU4ATAC PACS2 KATNIP KNL1 ARID2 TBC1D24 INPP5E PTRH2 TRIP13 HNRNPH1 HYLS1 DHRS3 RPS6KC1 THOC2
PIGN NSD1 PCGF2 ATXN2 SACS TMEM231 RPE65 FTO NPHP1 LAMA1 DPH2 EXOSC8 SMARCA4 DPF2 PPP1CB NSUN6 CDKN1C DYNC1H1 EBP SRPX2 TAF4 WLS ALG3 RAP1B TUBA1A
TCTN1 GPC3 MAGEL2 WARS2 NOTCH3 ACBD6 TMCO1 ARL13B CPSF3 EVC FAT4 TBC1D32 CC2D2A GJB2 NUP88 EIF4A2 CHD7 TOPORS SOX11 SUFU LRPPRC TOGARAM1 LRRC32 TXNDC15 VPS51
HRAS CPT2 EVC2 RERE KIF5A TUBB NUP37 SEMA6B FAM149B1 DPH1 TMEM67 GeneID:105259599 FSD1L TMEM216 GRM1 ARID1B MED16 EXOC3L2 BCOR ARMC9 SMARCC2 PPP2R1A BUB3 PPP1R21 ARL3
CBY1 GJB6 TBC1D20 WASHC5 SASS6 NRAS DHCR7 CEP41 MYOD1 IFT74 CEP290 DENND5A FAR1 GOT2 DDX3X VPS35L INTS1 AP1S2 PIBF1 CEP57 MDH1 DCHS1 ALX4 ZNF335 SMG9
DOK7 H3-3A MMADHC KIF7 NPHP3 NCAPG2 SRD5A3 KLHL20 KCNQ1OT1 MAPKAPK5 COG1 KIF21A ARHGEF2 GRIA3 OFD1 TM2D3 CLXN RPGRIP1 KCNQ1 ATP6V1B2 MACF1 PPFIBP1 ATR IGF2 WDR73
GPC4 POLR1A FOXC1 THG1L RAPSN CCDC32 ESCO2 LNPK CEP164 ASXL3 GON4L RFX7 NSRP1 ZNF423 PRKDC COG8 TUBB2A SEMA3E ASXL1 KRAS PLCH1 RPGRIP1L CPLANE1 MBD5 MRE11
ATN1 B9D1 FDXR PGAP2 MID1 ROBO1 LETM1 DPH5 HHAT SMARCD1 RAB3GAP2 PDE6D TMEM218 GLDN IFT172 AHI1 SYT2 BUB1 MTM1 MPL SOX4 AFF3 SLC18A3 GEMIN4 TMEM237
TCTN3 KIAA0753 CDC42BPB
